Set: cortical cytoskeleton organization (GO:0030865)
Species: Drosophila melanogaster
Database: FlyEnrichr library GO Biological Process GeneRIF
Set type: genes linked to the term through PubMed papers that mention both

Genes (13):
Dg, tum, sktl, Dhc64C, Bsg, Rho1, Moe, Pi4KIIIalpha, cpb, pbl, Khc, Tao, 192347
